response to gamma radiation
Arabidopsis thaliana, Gene Ontology annotations

Any process that results in a change in state or activity of a cell or an organism (in terms of movement, secretion, enzyme production, gene expression, etc.) as a result of a gamma radiation stimulus. Gamma radiation is a form of electromagnetic radiation (EMR) or light emission of a specific frequency produced from sub-atomic particle interaction, such as electron-positron annihilation and radioactive decay. Gamma rays are generally characterized as EMR having the highest frequency and energy, and also the shortest wavelength, within the electromagnetic radiation spectrum.

Identifier: GO:0010332
Parent terms: is a response to ionizing radiation
Child terms with annotated genes: cellular response to gamma radiation (2)
Aspect: biological process
Evidence codes: IEA electronic annotation; IEP expression pattern; IMP mutant phenotype

Genes annotated directly (14):
- ATM (Serine/Threonine-kinase ATM-like protein): acts upstream of or within, IMP PMID:17227549; IMP PMID:24795278
- ATR (Ataxia telangiectasia-mutated and RAD3-like protein): acts upstream of or within, IMP PMID:17227549
- BRCA1 (breast cancer susceptibility1): acts upstream of or within, IEP PMID:12582233
- CHR8 (chromatin remodeling 8): acts upstream of or within, IMP PMID:16547115
- CKA1 (casein kinase alpha 1): acts upstream of or within, IMP PMID:22487192
- CKA2 (casein kinase II, alpha chain 2): acts upstream of or within, IMP PMID:22487192
- CKA3 (Protein kinase superfamily protein): acts upstream of or within, IMP PMID:22487192
- CYC1BAT (Cyclin family protein): acts upstream of or within, IEP PMID:17227549 | involved in, IEA
- CYCB1;1 (CYCLIN B1;1): acts upstream of or within, IEP PMID:17227549 | involved in, IEA
- ERCC1 (nucleotide repair protein): acts upstream of or within, IMP PMID:12554710
- RAD51 (RAS associated with diabetes protein 51): acts upstream of or within, IEP PMID:17227544; IEP PMID:20227352
- RAD54 (DNA repair/recombination protein): acts upstream of or within, IEP PMID:17227544
- SOG1 (NAC (No Apical Meristem) domain transcriptional regulator superfamily protein): acts upstream of or within, IMP PMID:19549833
- SUV2 (protein dimerization): involved in, IMP PMID:19619159

Genes annotated directly: involved in, IEA (7):
- CYCB1;3 (CYCLIN B1;3)
- CYCB2;4 (CYCLIN B2;4)
- CYCB2;1 (Cyclin B2;1)
- CYCB2;2 (Cyclin B2;2)
- CYCB1;4 (Cyclin B1;4)
- CYCB2;3 (Cyclin B2;3)
- AT1G20590 (cyclin)
